Transcription factor: ZNF562 (zinc finger protein 562)
Species: Homo sapiens
Database: ChEA3 tissue library, osteoblast
Content: genes co-expressed with the factor in samples of this tissue

Co-expressed genes (300):
SMAD2, RP11-749H20.3, ARHGAP15, EFCAB12, FBXO15, ERVW-1, DIPK2B, ADAM32, EYS, RP11-124L9.2, ANKRD36BP2, CFAP69, CD6, EFCAB3, INSL6, NDUFB9P1, CIAO2AP1, FCRL5, FYB2, ZNF765, ASPA, ADH4, FGF13, RP11-455G16.1, MPV17L,
SERPINA10, CCL16, DNM1P51, B4GALNT2, TAC4, CCDC169, MEGF11, HMGB1P23, AC008072.1, RP11-386I23.1, ZNF430, RP11-1023L17.2, NRSN1, KCNV1, CTCFL, RP11-467I20.4, ZNF429, PATE4, ZNF426, IGFL4, RP11-9J18.1, SLC1A6, HTRA4, ACSM2A, RP11-226E21.4,
ZNF385C, CTD-2554C21.2, RP11-98J23.1, SLC22A25, RP11-384L8.2, GTF2IP7, APOL4, ZBP1, CHP2, DELEC1, AGO3, TRAPPC3L, SULT1C5P, C4BPB, TMEM236, ZNF557, GOLGA2P5, FAM47E, SPATA6L, SFT2D2, TMC2, H2BC15, RP11-320P11.1, ANKRD20A19P, NCMAP,
CYB5R4, LHFPL5, NXNL2, ZBTB3, CSMD3, PDE6A, ASB4, ZNF670-ZNF695, YBX1P7, CAPS2, MRPS21P7, POU5F2, C10orf53, ERVFRD-1, SPATA17, PPEF2, AP3B2, ELOA3P, AKR1B15, TEX9, LCLAT1, DNAJC19P6, DIP2C-AS1, RORC, SLC60A2,
ZNF121, SLC28A2, TBC1D32, IGSF6, ZNF124, RP11-452D2.2, RP11-974F13.5, ZNF268, GUSBP2, ZNF675, ZNF483, PLLP, MARCKSL1P2, PCDHGB8P, STK31, HMGN1P12, ZNF844, IQCF3, SLC25A51, ITK, LECT2, PHF3, SLC25A39P1, ZNF442, ESCO1,
RP11-646I6.3, ODF2L, MYORG, ANXA13, CTD-2017C7.3, COX5BP3, H2BC7, NPAP1, ZNF568, CYP46A1, FAM227B, ACSBG1, TTC16, AP002962.1, DNAH7, RP5-1063M23.3, VNN3P, NOTCH2NLA, RP11-475E11.2, RP11-346C16.6, AC011242.5, ZSWIM1, ZNF471, PKD2L2, ONECUT3,
INMT, GPR137C, SLC24A2, TPH2, MPPED2, TOR1AIP2, RGSL1, RP11-1J11.1, PTPRC, UGT1A1, RP11-252A24.2, OR11A1, ANKUB1, AC084290.2, RPS2P44, CCDC122, OTUD4P1, FER1L5, ZNF264, GALR1, USP8, RDH16, ANKRD30BL, PLEKHA5, ZNF490,
PLCG2, CTD-2311M21.2, RP1-27C22.1, CTB-159G17.4, GDAP2, GAN, SNX29P2, TCEANC, ABRAXAS1, LPAL2, TMPRSS4, ADGRE2, HTN1, F2RL3, RP11-453N18.1, ZNF19, POU5F1P5, CXCR3, RABGAP1L, H1-5, TIGD1, ALOX12P2, ZDHHC15, MAPK9, OFD1P17,
ZNF8, AC005086.3, ZNF611, H1-4, PCCA, PIAS2, ANKLE1, USP3, ZNF814, RP1-102G20.4, ICA1L, EML6, USH2A, CCDC171, MCCD1, H3C10, ABCB5, CATSPERB, MS4A6A, SLC25A47P1, ADGRF1, RIMBP3C, ABO, STK33, HCAR1,
COX18, KCNE1, H4C3, AC007327.6, ZNF766, TRAF3IP3, ATP5MGL, CCDC30, BAZ2B, ACSM2B, ZNF717, DYNAP, GADL1, RP11-176H8.1, DNAH14, RP11-484L7.1, PDE12, MAGI2, AC016549.1, ACSM3, SENP5, ACAP1, H2BC3, H2AC19, RP11-454F8.2,
RP1-34B20.21, H2AC17, KCNJ15, STON2, SIGLEC8, PEX26, H2BC18, LRIG2, ELOBP4, RP11-277I20.2, H2AC21, CTD-2008O4.1, CHCHD4P5, AC109344.1, EIF4E2P1, HSBP1P1, KCNJ13, AC003989.4, ZNF571, NFU1P2, H4C4, SNRPGP18, FMO3, TRAPPC2P2, FAM186A,
H4C16, SPECC1, RP11-719K4.7, RP11-5N19.3, RAB37, ZNF431, NOL9, MTRNR2L10, RP4-777G9.1, HLA-DPB2, PRR13P1, RP11-526A4.1, AL365202.1, H2AC11, AL023806.1, KLRD1, RPS3AP42, AP000857.2, HLA-Z, RP11-81B10.2, TMEM14EP, RP11-410C4.2, H4C5, AC004945.1, UNC80
